retinitis pigmentosa 14
Caenorhabditis elegans, Alliance of Genome Resources disease annotations

A retinitis pigmentosa that has material basis in mutation in the TULP1 gene on chromosome 6p21.

Identifier: DOID:0110381
Synonyms: retinitis pigmentosa, juvenile, TULP1-related; RP14
Parent terms: is a autosomal recessive disease; is a retinitis pigmentosa
Evidence codes: IEA electronic annotation

Associated genes (1):
- tub-1 (Tubby protein homolog 1): implicated via orthology, IEA based on TULP1 (Hsa), Tulp1 (Mmu)
